Organism: Rattus norvegicus
Source: Gene Ontology annotations
Aspect: biological process
Evidence codes: IEA electronic annotation; ISO sequence orthology

Genes annotated directly (3):
- Gba1 (glucosylceramidase beta 1): involved in, IEA; ISO
- Prkcd (protein kinase C, delta): involved in, ISO
- Smpd1 (sphingomyelin phosphodiesterase 1): involved in, IEA; ISO

Further genes annotated to more specific terms (1):
- Rgs12 (regulator of G-protein signaling 12)

GO term: termination of signal transduction
The signaling process in which signal transduction is brought to an end rather than being reversibly modulated.
Identifier: GO:0023021
Parent terms: is a negative regulation of signal transduction
Child terms with annotated genes: termination of G protein-coupled receptor signaling pathway (1)
